Organism: Homo sapiens
Source: Harmonizome dataset HMDB Metabolites of Enzymes
Set type: metabolite
Association: protein-metabolite associations by manual literature curation
Measurement: association by literature curation

Genes (80):
- ACAP1 (ArfGAP with coiled-coil, ankyrin repeat and PH domains 1)
- ASAP1 (ArfGAP with SH3 domain, ankyrin repeat and PH domain 1)
- ATP10A (ATPase phospholipid transporting 10A (putative))
- ATP10B (ATPase phospholipid transporting 10B (putative))
- ATP10D (ATPase phospholipid transporting 10D (putative))
- ATP11A (ATPase phospholipid transporting 11A)
- ATP11B (ATPase phospholipid transporting 11B (putative))
- ATP11C (ATPase phospholipid transporting 11C (ATP11C blood group))
- ATP8A1 (ATPase phospholipid transporting 8A1)
- ATP8A2 (ATPase phospholipid transporting 8A2)
- ATP8B1 (ATPase phospholipid transporting 8B1)
- ATP8B2 (ATPase phospholipid transporting 8B2)
- ATP8B3 (ATPase phospholipid transporting 8B3)
- ATP8B4 (ATPase phospholipid transporting 8B4 (putative))
- ATP9A (ATPase phospholipid transporting 9A)
- CAVIN2 (caveolae associated protein 2)
- INPP5D (inositol polyphosphate-5-phosphatase D)
- INPPL1 (inositol polyphosphate phosphatase like 1)
- PIGA (phosphatidylinositol glycan anchor biosynthesis class A)
- PIGB (phosphatidylinositol glycan anchor biosynthesis class B)
- PIGC (phosphatidylinositol glycan anchor biosynthesis class C)
- PIGF (phosphatidylinositol glycan anchor biosynthesis class F)
- PIGG (phosphatidylinositol glycan anchor biosynthesis class G (EMM blood group))
- PIGH (phosphatidylinositol glycan anchor biosynthesis class H)
- PIGL (phosphatidylinositol glycan anchor biosynthesis class L)
- PIGM (phosphatidylinositol glycan anchor biosynthesis class M)
- PIGN (phosphatidylinositol glycan anchor biosynthesis class N)
- PIGO (phosphatidylinositol glycan anchor biosynthesis class O)
- PIGQ (phosphatidylinositol glycan anchor biosynthesis class Q)
- PIGS (phosphatidylinositol glycan anchor biosynthesis class S)
- PIGT (phosphatidylinositol glycan anchor biosynthesis class T)
- PIGU (phosphatidylinositol glycan anchor biosynthesis class U)
- PIGV (phosphatidylinositol glycan anchor biosynthesis class V)
- PIGW (phosphatidylinositol glycan anchor biosynthesis class W)
- PIGX (phosphatidylinositol glycan anchor biosynthesis class X)
- PIGY (phosphatidylinositol glycan anchor biosynthesis class Y)
- PIGZ (phosphatidylinositol glycan anchor biosynthesis class Z (Gwada blood group))
- PIK3C3 (phosphatidylinositol 3-kinase catalytic subunit type 3)
- PIK3CA (phosphatidylinositol-4,5-bisphosphate 3-kinase catalytic subunit alpha)
- PIK3CB (phosphatidylinositol-4,5-bisphosphate 3-kinase catalytic subunit beta)
- PIK3CD (phosphatidylinositol-4,5-bisphosphate 3-kinase catalytic subunit delta)
- PIK3CG (phosphatidylinositol-4,5-bisphosphate 3-kinase catalytic subunit gamma)
- PIP4P1 (phosphatidylinositol-4,5-bisphosphate 4-phosphatase 1)
- PIP4P2 (phosphatidylinositol-4,5-bisphosphate 4-phosphatase 2)
- PISD (phosphatidylserine decarboxylase)
- PITPNA (phosphatidylinositol transfer protein alpha)
- PITPNB (phosphatidylinositol transfer protein beta)
- PITPNC1 (phosphatidylinositol transfer protein cytoplasmic 1)
- PITPNM1 (phosphatidylinositol transfer protein membrane associated 1)
- PITPNM2 (phosphatidylinositol transfer protein membrane associated 2)
- PITPNM3 (PITPNM family member 3)
- PLA1A (phospholipase A1 member A)
- PLCB1 (phospholipase C beta 1)
- PLCB2 (phospholipase C beta 2)
- PLCB3 (phospholipase C beta 3)
- PLCB4 (phospholipase C beta 4)
- PLCD1 (phospholipase C delta 1)
- PLCD3 (phospholipase C delta 3)
- PLCD4 (phospholipase C delta 4)
- PLCE1 (phospholipase C epsilon 1)
- PLCG1 (phospholipase C gamma 1)
- PLCG2 (phospholipase C gamma 2)
- PLCH1 (phospholipase C eta 1)
- PLCH2 (phospholipase C eta 2)
- PLCXD1 (phosphatidylinositol specific phospholipase C X domain containing 1)
- PLCXD2 (phosphatidylinositol specific phospholipase C X domain containing 2)
- PLCXD3 (phosphatidylinositol specific phospholipase C X domain containing 3)
- PLCZ1 (phospholipase C zeta 1)
- PLEKHA8 (pleckstrin homology domain containing A8)
- PLSCR1 (phospholipid scramblase 1)
- PLSCR2 (phospholipid scramblase 2)
- PLSCR3 (phospholipid scramblase 3)
- PLSCR4 (phospholipid scramblase 4)
- PLSCR5 (phospholipid scramblase family member 5)
- PLTP (phospholipid transfer protein)
- PREX1 (phosphatidylinositol-3,4,5-trisphosphate dependent Rac exchange factor 1)
- PTDSS1 (phosphatidylserine synthase 1)
- PTDSS2 (phosphatidylserine synthase 2)
- PTEN (phosphatase and tensin homolog)
- TPTE2 (transmembrane phosphoinositide 3-phosphatase and tensin homolog 2)

Gene set: PIP(18:1(9Z)/20:1(11Z))
Link: http://www.hmdb.ca/metabolites/HMDB09977
